Gene set: Japanese encephalitis virus core protein C
Species: Homo sapiens
Database: Enrichr library Virus-Host PPI P-HIPSTer 2020
Set type: human proteins that interact, or are predicted to interact, with a virus or viral protein
Resource: http://phipster.org/

Genes (33):
ANKRD52, SFN, CTNNB1, CUL1, YWHAQ, NFKB1, YWHAB, GRIN3A, NPM1, ILK, ESR1, CUL3, BAG3, ACTB, GRB2, STAT3, SNX1, H2BC21, ANXA11, YWHAG, TAP1, HSPA8, MSN, ING2, YWHAZ,
APP, ANXA7, YWHAH, YWHAE, HSPA5, EP300, SRC, CDK2
